Organism: Homo sapiens
Source: Enrichr library Rare Diseases AutoRIF ARCHS4 Predictions
Set type: genes associated with a disease
Resource: https://amp.pharm.mssm.edu/geneshot/

Genes (200):
FN1, SASH1, IRS1, MMP14, MRC2, LAMB2, FKBP10, FRMD6, CHST3, GAS6, ATP2B4, CD151, CLPTM1, DKK3, MEGF8, SERPINH1, HDLBP, COL3A1, SELENON, MXRA5, RHBDF1, ACTN1, SNX33, RRAS, CALU,
ADGRA2, CNOT12, TIMP2, NECTIN2, BOK, FBLN2, SPARC, SPTAN1, COL18A1, YAP1, C1R, ARHGEF17, MYL9, MMP2, COL1A2, LOX, CTNND1, EXT1, NID1, TMEM63B, ALDH4A1, PXDC1, LAMC1, MPRIP, ADAM9,
NLGN2, COL6A2, SHC1, H6PD, EVC, COL6A3, PLOD1, ATN1, DAG1, CD81, SCARB2, RRBP1, RAB11FIP5, TAGLN, DOCK1, COL5A2, DAB2IP, CRIM1, CDC42BPB, MAP4, TRAM2, CALD1, BMP1, LTBP2, PLXNB2,
COL12A1, PC, CKAP4, COL6A1, MYO1B, ADAMTS2, CD248, CCN2, ZC3H7B, SKI, LAMB1, KANK2, SORBS3, TSPAN9, TNS3, FERMT2, SLC12A4, PLXNA1, SCARA3, ATRN, SH3PXD2A, PTPRK, PHLDA3, INF2, NEO1,
CCDC80, C1S, LAMP1, GPR107, TEAD1, FBN1, MYO1C, APP, WLS, NUCB1, PIP5K1C, LMNA, IGFBP4, CHPF, PRRX1, TPM4, LSS, TPBG, MGAT4B, JCAD, SYDE1, CCN1, CTIF, POFUT2, ABL1,
EXT2, CEP170B, COPZ2, HEG1, TTYH3, KIRREL1, NFE2L1, TMEM184B, PDGFRB, SDC2, RCN3, PTMS, NFATC4, LRP1, CYTH3, EHD2, PARVA, ACO1, CLIC4, CTNNA1, HTRA1, ITGB1, MYOF, SLC39A7, SH3BP4,
GNG12, VASN, THY1, EPAS1, KIF1C, LAMA4, NAGLU, COL4A5, FKBP9, CDC42EP1, SLIT3, PCOLCE, EPHX1, CD276, SCARF2, ADAM33, EFEMP2, CAVIN1, COL4A2, PHLDB1, TNS2, ZCCHC24, LOXL2, DENND2B, FSTL1,
OSMR, FBLN5, MTSS2, CYB5R3, MXRA8, DDR2, ARHGAP35, SEC61A1, NTN4, LOXL1, CLMP, COL16A1, NDST1, SH3PXD2B, AFAP1, CDH11, ITGB5, LPAR1, NIBAN2, EMILIN1, MRGPRF, COL1A1, PXDN, GPC1, PTK7

Gene list: Focal dermal hypoplasia
